SPPL2B
Homo sapiens, Enrichr library BioPlex 2017

Set type: proteins that physically interact with the named protein or belong to its complex
Resource: http://bioplex.hms.harvard.edu/

Genes (98):
GHITM, MT-CO1, ENTPD7, TMEM186, SLC39A1, MTCH1, HTR3A, YIPF4, CD70, ENDOD1, FXYD6, NRN1, FITM2, TMEM43, PLD6, PGAP6, MAVS, SLC19A2, PTCH1, CEP44, PSME2, MTCH2, SLC8A3, HTR3C, PIGN,
CD300E, ADIPOR1, SLC30A6, SYNE4, SLC35B2, GOLGA5, TOR1A, SLC52A2, CCNYL1, SLC35G2, ERGIC3, CDR2, ATP1A3, SURF4, OSBPL8, UPK1A, P2RX4, SLC35F2, ERGIC2, CHRND, ABCB8, SLC61A1, HACD2, GPRC5C, ATP9A,
ALG10, PIGW, FAM187B, CMTM4, NDUFC2, MOXD1, BRI3BP, PSEN1, TMT1A, TMED4, ACP2, GOLM2, NR2F2, LMAN2, NDUFB8, CHPT1, TMED1, PTH1R, FAM20B, MRS2, UQCRQ, SLC30A5, YIPF6, EXTL3, RMND1,
GLG1, NBR1, EXTL2, PON2, TSPAN3, USP28, ATP1B4, TMBIM6, ADGRG5, PIGU, NDUFB1, MPPE1, SERINC1, SPPL3, TMED9, KDELR3, CADM1, KTN1, IGSF3, TLCD1, SPINK4, TVP23C, TXNDC15
